INTS11 (integrator complex subunit 11) (part 4 of 10)
Homo sapiens, GTRD 20.06

Method: at least one ChIP-seq meta-cluster of the factor in the promoter, -1000 to +100 bp from the transcription start site

Bound genes, continued:
MIR6722, SNORD55, ZNF750, RN7SKP276, KLK4, NOVA2, RNU6-212P, RXYLT1-AS1, NME9, DNAJA3, ENSG00000256407, SUCLG2, MRPS23, RAD17, SDE2, ENSG00000254842, ENSG00000243022, KIF26B-AS1, LOC100420423, TATDN3, PEX7, ATP2A2, ENSG00000229989, WWC1, ZGRF1,
GABRR1, AC099684.3, SLC47A1, LOC124900559, MUC12-AS1, ENSG00000251484, AHCYP2, MT-TS2, MX2, ENSG00000264668, CIMIP5, RP9, C1orf54, FLJ13224, LINC01229, ENSG00000258915, LINC00877, ENSG00000270711, HASPIN, AL589182.1, ABHD17C, ZDHHC1P1, LOC101929494, COMMD8, SCO1,
AC010768.2, TK1, PRMT3, ENSG00000198788, ATP6V0B, RNU4-80P, HECTD1, RNA5SP409, FAM230I, DAPK1, STRN4, ENSG00000234355, SNORA24B, TTC13, AC068987.2, DNA2, DNAJC21, ENSG00000275674, CHRNB1, AMOTL2, ATG5, AC013356.3, ADARB2, GGA3, TM4SF1-AS1,
NAB1, ARHGAP29-AS1, LHB, ENSG00000226967, ENSG00000233836, C18orf54, EIF3H, DDX54, BX322557.1, DYNC1I1, MARVELD2, RSPO4, RALY, SLC27A1, AC127002.2, AC131159.1, LINC02470, CRYM, ENSG00000227141, RALGAPB, MIR4538, RBCK1, NICOL1, ZNF514, MPIG6B,
MIR210HG, KRT18, OLA1P2, ARHGEF26-AS1, FIP1L1, AC067930.1, AC004477.3, ENSG00000105793, ALPP, LINC01300, MTCO1P47, LINC02259, CAVIN1, ENSG00000279275, POU4F3, TSLIG1, TMEM131, KANK4, DNAJC11, CRELD2, GTF3C5, PPM1D, ZNF254, SCG3, ENSG00000231503,
AJUBA, HAPLN3, ZNF365, CCDC13, ENSG00000259546, NEFM, MAP3K8, AC006449.2, TMEM278, BUB1, RPL5P24, METRN, ENSG00000271495, SIRAL2, ZNF623, EOMES, ENSG00000279692, RBM20, HEMK2, PPFIA4, SNHG5, PKMP3, APPL2, PSD, AC008115.1,
GADD45G, AHI1-DT, AC087289.5, ARPIN-AP3S2, EDN2, VN1R92P, AC023790.2, MIR5188, DDX59, PICSAR, ENSG00000230124, CFAP53, RNF180, CBLN4, MBLAC2, SNORD115-21, RNVU1-34, RNU5A-8P, AC027801.1, SLC1A2, NKAIN3, ZNF597, PANK4, ATP6V0C, NQO1-DT,
ENSG00000230658, RN7SL519P, LDHAL6A, TIMM23, AC245100.1, OSM, ACAA2P1, ENSG00000225407, IST1, MEAF6, TLCD3B, TGILR, LOC401442, LINC01336, TMEM11-DT, IRF2BP2, ESYT1, TAPT1-AS1, H2BC14, ATP13A4, AC008760.2, AMPD2, AC106744.1, PLA2G6, FGF14-IT1,
DHX37, C9orf85, UBXN1, OR2AT1P, DENND5B, TPTEP1, AC005180.1, FAM124A, AGPAT4-IT1, GLG1, TTPAL, CCDC169-SOHLH2, CELA2A, DNAJA4-DT, TMEM208, AL353658.2, ADAM23, ZNF394, MCM2, ENSG00000267737, SEMA5B, JOSD2, EMC2, LOC105370777, ENSG00000253213,
AC018552.2, AL162412.1, MIR3939, PLSCR4, ENSG00000274605, MOCS2-DT, LINC01504, MEGF9, ARL5C, MAD2L1BP, C17orf58, ANKMY2, COL1A1, NR4A2, AL109933.1, RN7SL392P, EFNA5, BEAN1, PRDM2, PEX11A, AC004825.2, ENSG00000265031, NLRP6, ENSG00000239405, BIRC7,
SDHAF1, RASD1, PDE6D, LINC01145, ENSG00000260281, BCL10, TFE3, PABPN1, TTC41P, ZNF26, CCND3, DNAH14, ENSG00000232022, SNHG31, LINC02372, RARS1, EYA2, SINHCAF, RARRES2P6, SLC39A11, ENSG00000214210, INHBA, RAB33B, PLEKHF1, FBXL9P,
WNT10A, NR5A1, FOXB2, ETFB, DSCC1, ENSG00000186493, RNF217-AS1, ENSG00000269119, FERMT3, MAP3K20, ENSG00000283619, LOC124901405, SCAMP1, AL158211.3, RNF214, ENSG00000229204, SAP30L-AS1, TCFL5, ADCYAP1, DGAT2, VEPH1, MVP, CD1C, HSPA8, ENSG00000241572,
TNNC1, CNOT4, ENSG00000233008, BAK1, BRAT1, SS18L2, KCNQ4, ZDHHC19, ENSG00000246898, GHRHR, AC009102.1, CTTNBP2NL, MKRN2, SLC35B1, AP000894.4, TAP1, ADIG, FRYL, C1orf226, AC233280.1, ENSG00000235944, ABLIM2, BCKDHB, WDFY3-AS2, PRC1,
ENSG00000228839, MARF1, FRMD6, TIMM21, DOP1A, GIMAP2, MTLN, MIR5690, BMPR2, ZNF75A, AC026202.3, ENSG00000273784, SAMD4A, GNAI1, HPCAL4, MAPRE2, PDE3B, LOC101929609, ENSG00000241621, ENSG00000274922, DEF8, LMX1B-DT, LINC02167, SP7, ENSG00000255063,
GUCD1, SLC3A2, AC034102.7, MRPL17, APIP, MED8, PLLP, BFSP1, CDKN2B, MIR3165, SCARNA10, MAN2B1, ECHDC2, GZF1, ENSG00000264187, GAPVD1, TOGARAM1, MMD2, ENSG00000274817, PKLR, ELN, KRTAP4-6, CAPZA2, UBN2, LOC105372725,
AC010618.2, ENSG00000258457, DPYD-AS1, TYW5, MIR3925, SMIM10L2A, BCYRN1, IL2RG, ENSG00000240454, MIR3202-2, AP003174.1, ENSG00000224128, PNPLA5, OTUD7B, TGFBR3, ITGA2B, RPL7AP81, SNORD118, HSD17B8, ENSG00000271200, ENSG00000241661, ENSG00000266950, AP001999.1, ENSG00000267748, SLAIN2,
UBN1, ANAPC2, LOC105374328, CFAP91, MPZL1, SNORA3C, USP29, DOCK7, LMBR1, COX19, BEX3, LOC107986453, ENSG00000235546, FBXL18, SLC19A3, LRP11-AS1, HCG22, ENSG00000227959, SNORA48, TRIM71, KANTR, AC012368.1, HNRNPR, MTF2, RNASEH2A,
RRAGC, AC004706.1, AMT, ENSG00000231369, ESAM-AS1, THAP3P1, RNA5S17, GEMIN2, ENSG00000266149, RNF166, SNORD96A, TMEM74B, LZTR1, SIGLEC15, ODR4, TLX3, SCAMP2, ENSG00000226356, ENSG00000229325, RNASEL, RAB6B, ZNF674, HTD2, AP002433.1, ZWINT,
RAMP1, CMPK1P2, ADAM6, SF3B5, ZNF484, COX7B, H2BC12, ZDHHC4, LMO4, CD8A, MT-TH, ARHGEF37, C14orf119, ZNF211, AC104472.1, COPS6, ENSG00000233937, SERHL, ARHGEF39, ASAP2, SRRM1, ROR1-AS1, SFMBT1, SLC25A3, USP16,
TFPI2, ENSG00000266708, NSUN2, AC011840.2, SUCLA2, LOC105375875, THPO, DCAF8-DT, ENSG00000258402, CAMTA1, PWWP3A, KLHL4, ENSG00000230183, SH3GL3, COPS4, FNIP1, AC007216.2, MORN1, AC005920.1, EEF1DP1, AC012150.1, IGHJ2P, FZD10-AS1, MYB, ENSG00000240477,
FKBP10, LINC02067, TMEM94, ZNF787, SLC25A32, CBLN1, MRNIP-DT, EXOC2, AL138900.2, TXNL4A, AC096947.1, RNVU1-27, AC018358.1, SBSPON, NPM3, OR7E14P, MRPL49, GLB1L2, AP000936.1, H2AC4, LOC124900421, AL132642.1, TRBV7-3, ENSG00000237539, ENSG00000196242,
RPL23AP79, SIPA1L3, ENSG00000249898, SVOP, AC119427.1, TTLL5, AP005329.3, MIS12, PICK1, CRELD1, RGL3, CNKSR2, TRAPPC1, ENSG00000237139, ENSG00000214815, AC004466.1, VPS35L, ENSG00000177822, DYNC1LI1, AC091564.6, CLSPN, SUGT1P3, AC005306.1, FRMD4A, COQ9,
AC078852.2, SLC12A6, SIGLEC1, TRIB1, SLC24A1, GMPPA, UTP20, ENSG00000272139, ENSG00000229782, NDUFB6, GAPLINC, TAGAP, AMZ2P1, MBNL1-AS1, LINC00343, PYCR1, AL031775.1, CFAP54, GLRX, SDK2, NUP50-DT, AC104237.2, ENSG00000203709, INTS6L-AS1, TTC27,
CLASP2, MYRF-AS1, DDX49, CYTIP, UBB, AC021439.1, SORBS3, SURF1, DDR1, MTCH2P3, ATP5PDP3, EFNA4-EFNA3, RNU6-806P, NAPEPLD, ENSG00000275011, PPP4R2, DNAJC22, MS4A4E, SSPOP, ENSG00000259621, TAFAZZIN, LIPE, PLEKHA2, COL4A2, SLC30A10,
ANKRD22, ZNF143-AS1, TMEM245, RN7SL446P, MAD2L1, ENSG00000235587, CTU1, AP001267.1, AP000944.1, ENSG00000260899, RIBC1, AL132656.3, TRAM2-AS1, MTMR10, AGPAT4, ENSG00000159239, CCDC186, LINC01775, OVGP1, SYCP3, E2F3, C1orf50, HSF2BP, MIR1286, AC083841.3,
IPO5, RCC1, UBE2W, RNPC3, ENSG00000229212, MIR141, LOC100421842, AC005972.3, CLIC1, NBEAP4, TMEM11, ENSG00000257114, CACTIN-AS1, DYNLT2B, MIR4733, BTN2A3P, LOC105376219, TNFSF9, SDHAF3, NOMO3, PFDN4, POFUT3, MCM7, AC091153.2, MAML1,
PPP4R3B, ENSG00000251483, ST6GALNAC6-1, TTC8, AIF1L, AC053503.5, AC020891.1, KCTD14, LAYN, RPS2P46, ARRB2, DPH6-DT, SERTM1, RUSF1, ENSG00000278708, AGBL5, ENSG00000267952, MAPK8IP3, AC008115.4, RN7SL470P, ENSG00000226744, HSF1, RNA5SP60, RUBCNL, SLC11A2,
C1orf122, AP1S3, HNRNPCP8, LINC01750, MIR365BHG, GCFC2, RCCD1, YAP1P1, OR55B1P, AGO2, NUF2, SYT17, ACOT7, CELF4, RPLP1, AL118558.3, ATP2B2, MIR126, RPLP2, KCNQ1OT1, S100A7A, ENSG00000255326, ANKRD13D, IFI27L2, PDXDC1,
THAP7, WDR62, SRPK1, KDM5A, KLHL42, CDX2, ADGRL3, SLIT3, CAPN10-DT, ENSG00000279708, PDCD6, WDR45B, PCGF2, MINDY2, AP003555.1, MANCR, GUCY2GP, ENSG00000255222, ENSG00000282199, LYPD6, ENSG00000268869, LOC100288097, ESRP2, CMTR1, RNA5SP89,
MIR584, ZNF92, ZNF658, ENSG00000278915, PDE4DIP, CHCHD4, FGFR3P6, ZNF174, MIR5091, PROX1, PHACTR4, ENSG00000271490, TMEM213, EPC1, LRRC42, YKT6, SETMAR, LOC100130268, FNDC3A, RGS11, INHBE, C1RL, ENSG00000278942, ZNF101, OR2W1-AS1,
TEKT2, LINC01913, ENSG00000268486, TUBB2A, AL389889.1, ENSG00000224786, TP53I3, ADCYAP1R1, AC022146.2, CTPS1, RAPGEF2, ENSG00000228122, STX5-DT, KPNA5, OSTC, HIKESHI, ENSG00000236894, CRIP2, SNORA79B, RRAGC-DT, SIGLEC6, LRRC40, RPS4X, LRRC4B, RNF10,
RBM26, PNPO, TRIM17, AL390778.2, MIR4632, VSTM2A-OT1, CRYZL2P, SLC67A2, EIF2B4, IQCH, PGGT1B, FOXI1, NICN1, CNIH1, Z99755.2, ENSG00000278234, OTUD1, ENSG00000270419, ENSG00000234043, AL359643.2, ENSG00000261614, ENSG00000230555, PALMD, SRSF2, OR52B1P,
AC126175.2, ZNF587, ZNF525, OR52P1, SPATA8-AS1, PPP1R18, XRCC5, RNVU1-22, S100A4, DHX9, NR2C1, FTSJ3, CDC50B, MRPL34, YME1L1, CARD9, ENSG00000261259, HSD3B2, PARP1, IL1RN, EXOC4, VPS72, RABGAP1L, ENSG00000244879, ZNF569,
QTRT1, AC005725.1, LINC02410, BLOC1S5, CAPN15, AC040904.1, LOC100533653, MIGA1, MYO1D, ENSG00000255838, ANO2, BX470209.2, ATF7IP, APC2, MIR3176, HYPK, NR1H2, AL669970.2, HTT, AL512604.3, AC106745.1, ZNF225, RHBDL3, ENSG00000279200, ENSG00000227905,
ENSG00000250247, OTOG, ENSG00000260806, LRRC36, P4HB, ZNF786, ENSG00000281126, SNORD13P3, PTMA, VWA5A, SAMSN1, ENSG00000213204, ALOXE3, PFDN6, RPSAP63, ENSG00000279939, NDC80, FUBP3, ENSG00000271959, TPI1P2, PCYOX1, SAP18, CPB2-AS1, BICRA-AS2, SLC9D1,
NRN1L, COPS5, ENSG00000274874, PRELID3BP5, HMGN4, AGA, VAT1, MAGEB1, HOXA10-HOXA9, PAXIP1-DT, MIR4466, ENSG00000258633, SLC25A1, CCR3, ENTPD2, RRP7BP, RECQL5, ZGPAT, FOXN4, CLK1, RNU6-971P, IBTK, SYNGR2, WDR20, HDGFL1,
PPP2CB, MTND4P25, CA12, HLA-C, ZCCHC12, ENSG00000204011, AC009086.2, ENSG00000272647, AFF1, AP001160.2, TMEM120B, MIR941-3, RN7SKP222, DUTP6, FAM43A, ANKS1A, AC004542.1, FAM135A, TSC1, SLC9A3, ZFYVE1, USP5, RNA5SP115, MIR4674, MIR2113HG,
CYB561D2, ENSG00000279174, HSPA8P15, RALGPS2, ZNF736, DGKB, BRWD1, ZNRF1, USP24, SPEM1, AVPR1A, RNU6-1028P, TSR3, NAA50P2, MAPK8IP1P1, RIOK2, LINC01124, CILP2, PAPOLB, AC087749.2, SIGLEC17P, AL356414.1, SEMA3B, ENSG00000225979, RDM1,
ENSG00000267533, LOC124904795, ENSG00000205579, GAB3, PHF14, VIPR1, RSL24D1, RNU6-1, AC242842.1, ABCG1, NDUFV3, DNAJC9-AS1, AC026356.2, ENSG00000251675, MAMSTR, OAF, ENSG00000257078, ENSG00000271335, ROMO1, AL139123.1, CMC1, ENSG00000269921, AC026191.1, CT75, KRT20,
AP3B1, ENSG00000263884, ANXA1, RRM2P2, PPM1A, ERN1, CSMD2, RNA5SP332, HMGB3P26, CLEC2L, MIR4774, AC015795.1, RPF2, LRRC8D, ZBTB44-DT, RTL8B, IDH3B, NCKIPSD, PCNT, PVALB, SDHC, STK36, TMEM51-AS1, SPIRE1, ENSG00000229988,
ZNF516-AS1, BRME1, AL031768.1, ENSG00000234108, MYMK, HOXB6, DNASE1L3, RNY4P7, WDR35, COPZ1, PRMT7, TAOK3, MIR6775, ENSG00000280408, CCDC51, LRRC41, UBXN4, CCNYL2, STOML2, LLGL2, SCUBE3, OLIG2, ENPP1, FOLR3, TCTA,
ENSG00000225885, FIRRE, XKR9, AC079174.1, OR1J1, TRMT9B, ETNK2, PHYHD1, RPRD2, GNB1, LRRC14, ENSG00000242062, RAB3GAP2, ATOSBP1, SSC4D, TYR, GAR1-DT, LIG4, CDC26, ENSG00000248515, TUBGCP6, ZKSCAN3, ENSG00000279346, NGFR, SH3BP5,
LINC02843, ENSG00000229840, MBOAT1, AUNIP, HSD17B14, MN1, ENSG00000234832, LINC00460, ENSG00000267658, DERL1, TBC1D29P, NUP43, CYGB, ENSG00000255257, ARHGAP17, ZPBP2, CDK9, MIR6790, ENSG00000253125, HPSE, EAF1, PIGG, AC138230.1, ENSG00000229590, PGR,
SDHAP4, LINC01586, DNAJC27-AS1, TRIM72, RBM6, ENSG00000276620, SMARCD2, ENSG00000231470, LOC105372988, ENSG00000259867, FBXO17, CENPT, ENSG00000278388, PNPLA4, MRTFA, MIR4641, DARS1-AS1, ITPR3, INPP5J, ICMT, HIGD2A, LRRC3, ENSG00000260209, AC024560.1, FAM186A,
BCL7C, RELT, ENSG00000230191, DPY19L3-DT, TYW3, ENSG00000235042, ENSG00000214347, ENSG00000123009, TUBA1C, PRAM1, ENSG00000278941, PCYOX1L, AL034376.2, ENSG00000250257, CYP7B1, EMBP1, MTHFD1L, LINC02593, RPL31P50, DNAJC19, IL17D, DDX25, COLGALT1, GABRA2, CPAMD8,
MINK1, RYR3, ENSG00000275645, ENSG00000235489, SLCO2A1, ENSG00000237517, MIR663B, SRA1, TWSG1-DT, RAD1, IGHVIII-67-3, NFIA-AS2, ENSG00000243095, THRB, LOC101928525, ENSG00000249421, FBRS, ENSG00000260882, LOC644909, PALS1, AC021242.3, AC007292.3, KPNA2, FAM178B, AC245014.1,
POMT2, MIR6504, ENSG00000243568, STX2, RAPGEF1, MIA2, MCFD2-AS1, MAF, ENSG00000246095, LHFPL5, TNFAIP2, NIPAL1, C19orf47, FAM135B, BRPF1, ZBTB25, AC019103.1, RPL14, FMO3, LINC01410, FAM110C, RNU1-101P, ZNF410, IL21R, CEBPB,
ARC, ZDHHC11, TPM2, RBFOX3, AC008735.2, ENSG00000231712, GADD45GIP1, RN7SL198P, ENSG00000232487, STK38, MIR7853, INO80D, WDR91, EQTN, FBXL22, DPYSL4, AC009961.1, ENSG00000279095, AC008406.3, TMEM61, AC063919.1, BTG3-AS1, THAP7-AS1, GPR137, HIC1,
KLF16, RGPD4, LDLR, ACBD4, IGLV11-55, GLP2R, ENSG00000271985, IFT88, CHIC2, PIGX, RNU6ATAC33P, F13A1, PPA2, WDR25, TMEM187, RFC2, CNGA4, AC005606.2, SCAT8, TCAIM, WAS, AL589743.4, ZNF14, TMEM168, ENSG00000215900,
RP1, LINC00904, ASB2, DAO, ENSG00000229468, APTR, WDR24, ENSG00000224555, ENSG00000235943, WDR77, CYB5R2, AP3M2, RN7SL761P, TMEM26-AS1, CPT1A, ENSG00000221571, CAPN1, ENSG00000196383, TRIM22, C1GALT1C1L, ZNF862, SLC22A12, AP001062.2, LOC100422497, TTYH1,
RAPGEF6, ENSG00000184012, FOXC2, PCGF1, LGALS4, CDH4, COPS7A, ENSG00000250508, AC108134.2, OSCAR, CMPK1, VCPIP1, HS6ST3, AC109349.1, ENSG00000247381, AACSP1, ENSG00000251614, ELK3, ATP8B4, NRG4, ENSG00000269019, TUBAP11, LOC105376805, RPL18, NFE2L2,
COL4A6, ENSG00000197099, MMRN2, RPS7, GINS1, TMEM127, ENSG00000259346, SHC1, NFU1, ARHGAP6, LOC124904039, SRPK3, SEPTIN9, TAF7, RPL10P18, CSTA, PDAP1, ENSG00000234261, GDF6, USP45, LINC02733, CISTR, ENSG00000271370, RABGGTB, ENSG00000280675,
ATE1, PRMT1, PLXNA3, GEMIN6, ENSG00000178130, MIR124-2, ALDH16A1, LRRN1, LOC124904890, NCAPG, AC091564.5, AC003101.2, LNCMB2, MRPL30, SH2D4A, ZSCAN16-AS1, ZNF833P, OSBP2, AC135178.4, ENSG00000237419, CCHCR1, ENSG00000251079, OGG1, SGPL1, ICAM1,
TULP2, MIR6771, AL512444.1, KCNN2, KRTAP10-6, DDX27, RNU1-88P, AL138995.1, PYGO1, PAPPA, KRI1, ENSG00000244641, COL1A2, CARNS1, ZNF790, KLRD1, OR10Q2P, SRP9, MTUS2, APOE, AL355075.4, ENSG00000267174, SNORD26, HRCT1, RTN2,
ENSG00000253483, SNX27, AC009542.1, ZFP62, BIK, ENSG00000267506, OTOF, LINC00165, ENSG00000279590, AC234917.1, ENSG00000233885, NDFIP1, SLC25A3P1, GART, HCN3, ANKRD40, CDH23, RPS5, EN1, UBE4A, AL357078.1, MIXL1, DNAJC12, AC097724.1, HINT1,
MIR4635, RANBP9, LDLRAD1, ENSG00000231802, DGAT1, NUP210L, AC100778.3, ENSG00000272789, SRC, ENSG00000262067, C11orf42, ENSG00000256799, ENSG00000216775, ENSG00000228393, RUFY4, UNC5B, SLC12A9-AS1, PJA2, LUC7L, CCT6B, RNA5SP176, TTL, NCEH1, CUL9, PC,
CYP27C1, SAGE1, DIP2B, RNU6-564P, MIR941-5, C2orf48, DTYMK, CELSR3, MRPS10, ALDH4A1, ENSG00000267778, ZBTB39, ENSG00000235105, FSCN2, RN7SL570P, SRSF11, RN7SL811P, POLR2D, AL133232.1, HSD17B4, C1QL1, TNK2, PLCB3, GSKIP, FBXO24,
PXT1, TP53BP1, DUSP22, IL1B, INTS5, ZNF695, ENSG00000263460, ALG3P1, ME2, ZNF470-DT, AC009061.1, HMCES, AP005131.7, MIR203B, TRGV4, GAS5, SDHD, TXNDC12, ENSG00000241607, MIR6867, LINC01970, MIR4746, AC068831.6, TDRD7, TAGLN2,
SLC1A4, ZBTB32, ENSG00000237141, RASEF, ETFRF1, PIGB, ENSG00000234193, ZBTB46, ENSG00000267282, RPS9, ENSG00000227295, CDKL1, VANGL2, ANKRD23, ENSG00000267102, ENSG00000268797, CDC42EP2, ENSG00000267740, CRTC3, AC062020.1, TCF7, ABRAXAS1, OR51B6, ENSG00000276089, FBXO39,
ENSG00000271888, ENSG00000226803, SLC35G2, CREBRF, AMOTL1, RPS10P6, ENSG00000253552, GLUD1P2, IQGAP2, ENSG00000248846, SLC22A3, ENSG00000236030, AP1M2, ENSG00000268173, GNL3L, MSTO1, PCNX4-DT, TMEM192, PIGP, AC034114.2, PIM3, RAB23, TRAF3IP2, ENSG00000152926, LINC01637,
ALG1L11P, RARG, ENSG00000259132, SLC25A36, MIS18BP1, LMO1, SPG21, GTF2IP1, FBXO43, ENSG00000226779, ENSG00000259923, MARK2, AKAP11, ZNF827, CEP44, TEX56P, TIMM8A, LPGAT1, WDR48, C1orf167, KRT42P, ENSG00000227195, ENSG00000105889, AC004854.2, BTBD19,
HHIP-AS1, UBAP2L, RNVU1-21, LAMC3, ZSCAN9, AL356481.2, MIR7150, PTCRA, SOCS6, C3orf52, RNU6-433P, ENSG00000279069, AC079305.1, ENSG00000228327, IFI16, AC022079.2, STIMATE, POLR2K, LOC105370792, ZNF558, N4BP2, ZNF230-DT, YTHDF2, LOC124902105, FBXO38,
AC076968.1, LRIG2-DT, STT3B, ZNF699, C5AR1, AC121247.1, TRMT1, AC011462.2, BX927359.1, KCNK2, CYP1A1, SLC51A, MIR200C, USP25, ENSG00000233613, MAU2, ROPN1L, SLC48A1, NRROS, TBC1D22A, ADAM30, ZKSCAN2, ZPLD2P, ANKRD62, IRAG1-AS1,
ENSG00000169084, RNU6-975P, LINC01011, H2BP3, ENSG00000232265, ENSG00000260932, ENSG00000268473, TIFAB-AS1, TLR3, NPEPPSP1, C10orf67, ENSG00000229401, CLK4, ENSG00000236355, AC025262.1, AC021188.1, NFKBIZ, CD27, NOL3, NRARP, MBLAC1, BRI3P2, FXYD2, REEP5, ENSG00000227623,
TMED7-TICAM2, ENSG00000272916, SLC71A1, OCA2, VAMP4, CD300C, POLRMT, BX255925.1, CPLANE1, CTRC, WDR19, ANKRD26, ENSG00000251301, TCOF1, ZNF423, PTCH2, AP001062.1, TMEM64, SPATS2L, TCP11, ENSG00000228288, ENSG00000266929, IL17REL, CGB2, SLC2A4,
NEUROG2-AS1, AL121845.4, KRT80, ENSG00000247844, HINFP, CMTM4, AL133551.1, UCN2, ENSG00000197214, RHOJ, LINC00933, LEMD2, VAX1, IL18, TROAP, GABARAP, POLR3D, LOC124900455, RBM38, GAS2L3, NECTIN1, ST8SIA6-AS1, ENSG00000278872, MLH1, SOD2,
NODAL, LEPR, GPD2, ENSG00000277576, CCNB3, AC008738.5, MIX23, SNRPN, ATG10, ENSG00000264772, USP34, ENSG00000259579, MIR193A, TMEM182, ENSG00000273062, Z93930.2, PLIN4, NKX6-3, ENSG00000225695, PHC3, MZT2B, CDK5R2, GATAD2A, MEIKIN, ERCC6,
AC005288.1, TTC21B, RNA5SP417, EGR4, BMS1P1, PDZRN4, ENSG00000270434, AC062015.1, AC032019.1, FAM110B, TTI1, PRKCI, BRD8, VSTM2B, RRAGA, LINC00667, ZNF8-DT, ENSG00000250424, TWNK, ENSG00000276673, ROR1, SLC25A26, ENSG00000232698, SOWAHD, AC147651.3,
AC092468.1, PSAPL1, ENSG00000183674, RESP18, KRIT1, LINC02583, BCAT1, MTCO1P31, KCTD2, ENSG00000253258, TMX3, LOC105370670, DNAI2, CBX2, AKR1B1, MIR5683, PES1, ENSG00000224836, NFYB, RPL31P59, ETFA, PIK3CA, OCIAD2, TDP1, ENSG00000256237,
RNU6-781P, VAT1L, SNORA20, ZNF766, TMEM123, ENSG00000259409, MIR6798, AHNAK2, AC011455.1, GSN-AS1, RNU6-842P, MIR34B, HELQ, KLHL11, LYPD6B, DYDC2, AC015911.2, ENSG00000260148, RHPN1, KPNA4, FAM219A, KCTD17, GPC1, ESRRB, AGO4,
CHID1, SNTA1, PSMD3, ST7-OT4, LINC02983, NEU4, RNF13, MIR4470, ENSG00000259035, OXA1L, ENSG00000279152, BST2, ENSG00000261220, SLC25A12, PDX1, ENSG00000239881, CCNT1, ENSG00000254454, AC115618.1, H3C11, SELENOI, ENSG00000283234, FBXO48, ENSG00000270332, ANKRD20A11P,
SLCO2B1, SP140L, AC091820.2, ENSG00000236307, HEIH, ENSG00000227817, WDR12, VPS33B-DT, GIP, CPNE7, ENSG00000256951, ENSG00000187695, TMEM243, NOPCHAP1, ATXN2L, ENSG00000254733, MYEF2, CCDC62, PSMB1, AC103591.3, PREP, PPIH, MIR4309, LINC01837, TXNDC5,
ENSG00000249516, PLB1, ENSG00000254728, ZNF136, FOXN3, ENSG00000253257, PPP1R35-AS1, DNAH8, ENSG00000203321, HDAC9, MPHOSPH6, UNKL, ENSG00000277427, OR56A7P, IRX4-DT, Z94721.1, ENSG00000281941, AL049594.1, PDE6G, GPX8, SEC22A, TARID, RNA5SP369, EP400, HAT1,
CDC42EP4, BCL2L12, TRMT11, ARRDC1-AS1, AL512488.1, LIAS, RAP2CP1, CD63-AS1, TJAP1, AC020558.1, KDM3A, MFSD11, SYNGR3, SEMA3C, SLC23A2, KCNJ5, PTCH1, ENSG00000279193, HSD11B1L, STAMBP, FARP2, PHF11, AC118658.1, MT-ND6, ENSG00000215165,
ZIC1, FOXN2, HTRA2, ZNF709, ENSG00000280158, GNAT2, AL596442.2, SLC15A3, KRT81, PEMT, MATCAP2, CARS2, TPM1, FRAT1, SPAG8, LLGL1, AC110769.2, LPXN, ENSG00000218180, ELOVL6, BRI3BP, LOC124902108, BRD1, ZNF530, AAMDC,
LINC00664, ENSG00000249360, KLF2P2, MYL9, MIR4326, IGLV1-47, RPS6P17, TWF2-DT, DCBLD2, YY1, ENSG00000235058, GRM6, SOWAHCP5, ENSG00000226557, ENSG00000257403, SPHK2, KIAA1210, LCLAT1, HTT-AS, ENSG00000250238, DNAAF3, PRMT5-DT, RNA5SP74, PRICKLE3, ENSG00000249357,
EPB41L2, ENTPD4, GTF3C2-AS2, RAB17, FAM131C2P, KRTAP5-10, CCDC185, ENSG00000283529, YLPM1, PKMYT1, NOSIP, MIR6768, AP003119.1, DNASE1, PDZK1, ZNF587B, AP003969.1, COL9A3, CHST6, ENSG00000254779, RAD21-AS1, GATA5, WWP2, TRBV17, COL2A1,
WTIP, RSL1D1, EGFLAM-AS5, EML5, GPD1L, ENSG00000283411, DNAH1, DPP9, MINCR, BACC1, FAM228B, ENSG00000258253, ZAP70, TMBIM6, ENSG00000260702, AC087311.2, SNX32, SLC12A5-AS1, ENSG00000280734, CGNL1, GRPR, SCD, ENSG00000278665, FGF13-AS1, FGF21,
PNPLA8, ENSG00000214031, ENSG00000223509, PTPN2, SMIM43, BCRP3, ENSG00000227413, PRPF19, RNU6-244P, TNFRSF14, LINC02944, AC092118.2, GCAWKR, MARCHF6, NKAP, ZNF398, STEAP2, TSSK6, KRT19P1, ENSG00000280194, MIR4749, SFN, ST8SIA1, ENSG00000263013, MAP4K3,
ENSG00000229324, KDM4D, CDC42SE2, QSOX2, LRRC3B, WDR70, ERBB3, LINC01409, ENSG00000234816, PPT2-EGFL8, H2AZ2-DT, AL691432.2, RPS19BP1, XG, CCDC24, AC055811.3, IFITM5, ENSG00000269622, ENSG00000233825, ENSG00000255916, ZFYVE21, ENSG00000250885, JHY, MRFAP1L1, AC023794.6,
CCDC87, UQCR10, ENSG00000233073, TREX2, TSPAN1, TRIM16L, ENSG00000238290, OIP5-AS1, AC019254.1, ENSG00000233838, ENSG00000237301, ORMDL3, XKR7, CDC14A, CFAP96, ENSG00000255054, STRA6, MBD6, KBTBD11-OT1, TRMT2A, IQUB, GNB1-DT, PEX11G, MIR503, ENSG00000226636,
ENSG00000267395, Z98885.3, AC079600.3, ENSG00000280302, H2BP7, AC004839.2, PRSS38, LINC01823, SP2, PTPRA, CEP89, THADA, RPL36AP21, PRRT1, DNLZ, CARMIL2P1, NGFR-AS1, FKBP3, AC004147.5, ENSG00000261416, RIMS1, CCL3, HAS3, IFI27, TYW1,
ENSG00000255139, HOXB5, ENSG00000283635, ENSG00000237931, TSPAN7, TUT1, RNU5F-2P, NR2E1, CEP112, KAT6B, BFAR, ENSG00000232879, SLC6A18, LEMD3, FLYWCH1P1, CYP51A1, SYNPO2, FOXF2, BTF3, AC125603.4, ENSG00000227288, LOC100421622, AC108865.1, KLK1, AC011466.1,
LBX1, MRPL37, NPRL3, UBE4B, LMNTD1, ENSG00000250362, MMAB, RPS2P1, ENSG00000225442, AL136295.6, MLANA, MON1A, CUEDC1, RALGAPA1, POLQ, LEPROTL1, AC074286.1, NPY2R, EFEMP2, KRT16P3, ENSG00000279431, AL645608.2, MIR191, RAB22A, PRRX2-AS1,
PAQR6, AC104564.4, ZCCHC4, CHD7, RPS15P6, USP43, LINC02541, TP53TG1, CRTAC1, PPFIA2-AS2, PRM1, RNU6-197P, ENSG00000235189, TRIM32, RANBP10, ENSG00000130703, GATAD2B, RNA5SP122, LOC124900414, ENSG00000250030, ENSG00000235351, ADGRG3, NDUFAF1, NTAQ1, H2BC5,
GUSBP11, DDX17, SHLD1, AURKAIP1, GNA15, EIF2A, TBK1, ANKRD34A, COMMD9, RAB29, LYRM2, TECR, AL391095.3, GSK3B-DT, ASB13, COL11A1, MAGOH, BDH2, SERINC4, MRPS6, ENSG00000214796, ENSG00000120341, ENSG00000250332, ZNF646, FAM111A-DT,
ZBTB35, LINC02328, MAFA, ING2, C1QTNF8, SPECC1L, DENND1A, CSMD1, RGPD4-DT, PTGFR, NFS1, RNU6-92P, GID4, AC084018.1, SLC2A5, MACROH2A2, FNDC4, ENSG00000267751, ENSG00000282033, AIM2, STXBP3, KIF7, TMEM72, MSX2, ENSG00000267147,
KCNJ16, ZSCAN21, ENO4, CRNKL1, MANBA, REXO2, DLG3, ABCC6P1, CANX, EFNA3, ARL6IP5, APLF, COL12A1, AC084871.1, ZMAT5, L3HYPDH, LGALS12, AC016773.1, CHTOP, NOS1AP, PSME1, VGLL4, TAX1BP1-AS1, LOC645967, ENSG00000283197,
FKBP11, AC010547.2, PPP1R12A, KRT18P12, FASTKD1, AC074032.1, TMEM50B, EEF1AKMT1, PRSS3, TMEM185A, PRR36, MIR8079, ENSG00000235200, MBD4, P2RY8, RN7SL215P, PIWIL1, ENSG00000131152, RGS2, CRYGS, RNF25, DERL3, CYP3A5, ENSG00000242686, PANK2,
ENSG00000229358, RNU6-411P, AL109838.1, TRAJ60, WBP4, ETFBKMT, ENSG00000271538, RANBP3, CTNND2, RPL36AP38, FOXD2-AS1, SECISBP2L, APBB2, SMG5, ZNF30, PAXBP1, ARHGAP42-AS1, ENSG00000251151, C2orf42, AC140481.2, ENSG00000230080, ATP5ME, GCK, IL16, ENSG00000232654,
LOC124900346, SNORD58A, CEBPZ, PPP1R37, ABO, ENSG00000269471, LPCAT3, PYDC1, ENSG00000270670, CFAP418, FAM53B, TTPA, TP53I11, OR52L1, TM9SF3, PPP3CB, TBC1D10A, LUZP2, NME1, ENSG00000231113, NIFKP2, BEST1, RAB28, DCUN1D1, SLC22A4,
MGRN1, AC034232.2, MRGPRG-AS1, NUP205, DENND4A, CPTP, MIR449C, GSEC, ENSG00000218536, ENSG00000230428, LIN28A, RPS6KC1, TSPOAP1, KCTD5, ENSG00000257512, GLRX5, UBQLN1-AS1, ZFAND1, LANCL2, MIR4540, KCNIP2, MIR367, NR6A1, BZW1, SPEG,
NHERF2, PDIA5, LOC105370769, MAGI3, COL8A2, AC006449.6, NDUFS8, ENSG00000259863, RUSC1, ENSG00000267168, ENSG00000257464, NUP85, ZNF335, SPATS2, ENSG00000255166, TBX19, AC131235.3, LOC124905716, ENSG00000280033, KDM7A, RYR3-DT, ENSG00000279114, AL391869.1, PCDH19, BYSL,
CCDC200, PATL1-DT, NFKB2, GAN, TAF1D, RPL7P4, RPL36P19, GSS, RNA5SP334, AGTRAP, AP002770.1, NACAD, LINC02908, ASAH2, ENSG00000225928, PDZD8, ENSG00000213160, CDK11B, FAM219B, BLOC1S2, ENSG00000255909, BCAM, COX6B2, PTPRN, CEBPB-AS1,
CHODL, AC093334.1, ENSG00000213247, ENSG00000197182, COQ5, ADRA2C, MMP28, AC008897.2, CRYAB, LRRC63, GALNT1, SCNN1A, DYNLT2, ENSG00000255730, MRPS33, LINC01275, ENSG00000265453, MAP2K4, NDUFB2-AS1, CABP5, WASHC4, CLU, ENTPD1, RNU6-1143P, RILPL1,
MIMS2, RCOR3, SPRTN, ENSG00000225574, CCNL1, PRLHR, RASL10B, RNU6-912P, MYO1A, SLC66A1LP, SUGT1P4-STRA6LP-CCDC180, PLXNB2, MFSD2A, RPL23A, CHRNA9, PHF23, RBBP4, RFTN1, LYNX1, FGF7, LINC02899, TPH2, PTAR1, FCRL4, GLOD5,
CRK, DOK5, LIPA, ORMDL1, ZNF568, MIR551A, WIPF1, ENSG00000263293, RNA5SP174, ENSG00000224656, CDH2, SEPTIN7P13, MKKS, SLC39A4, WTAP, CEP164, PRODHLP, STK33, PITPNM1, C22orf46P, MLC1, NAMPT-AS1, MIR4300HG, ZMYM1, HMBS,
JARID2, CFAP43, IFT172, LINC02044, EXOC3L2, LINC02026, LAMB1, TMEM191B, MOG, AC011468.5, TPR, FADS1, PACRG, MIR3180-4, CELF3, ENSG00000279886, STK10, HERC4, B3GNT8, ENSG00000217416, ENSG00000181355, TSSK2, TRABD2B, SNORD3J, ENSG00000283229,
DDIAS, TP53RK, KRT14, LINC02608, ENSG00000220734, OPA1, BDNF-AS, ENSG00000266771, IGKV2D-40, EVI5, MYCBP2-AS1, AL353801.3, RBM23, GPR61, RNF212, TARS2P1, RNF6, RAB11AP1, PLCL2, RPAP3, USP38, EIF4A3, RN7SL738P, SERHL2, GPRIN1,
MMP24OS, AMMECR1, ENSG00000279879, AL031710.2, SH3RF1, MIR7-3HG, MAP3K20-AS1, TGFBR3L, AGAP2-AS1, ACAA1, AC108448.1, ZNF140, MRPL2, ZNF764, CSNK1A1, AC133552.5, ATL1, MSH4, TNKS2-DT, DICER1-AS1, SCAND1, ENSG00000272104, ENSG00000260093, MYBL2, ENSG00000267332,
NOS1, IL22RA1, PIGBOS1, HADHA, RPPH1, PER3, SNHG1, SLC67A1-AS, ENSG00000227773, MIR4659B, AC008991.1, ALDH18A1, DLX5, ENSG00000233246, ECPAS, MIR647, ATG3, FADS6, ENSG00000245330, UHRF2, ENSG00000257405, PTK7, CDYL2, SHF, SACK1F,
AC025437.5, MBP, TNRC6C, AC007619.1, ENSG00000228236, FAM107A, MAPK12, KCNJ5-AS1, RPL31P44, ENSG00000270705, INTS6, PLA2G4A, MIR1224, PBX3, ABHD16A, WDR88, LOC105370024, LINC01508, FICD, KIF20B, EBF1, ACVRL1, C19orf25, ENSG00000234279, EXOC7,
DCAF5, SLF2, S100B, LINC00528, SLC38A8, GAS6-DT, EDEM2, CCL28, AKAP9, ENSG00000255933, HSPA7, SNORD38A, EXOC3, CHCHD7, SYNDIG1, ZYG11A, AC098828.2, LOC124901990, SLC6A11, TRIM8, TOLLIP-DT, AC021134.1, DPEP3, JMJD6, CASKIN2,
LINC00520, MTND4P10, ASTILCS, RAB11FIP1, MIR3190, FANCE, PTGS1, USP46, ENSG00000144785, RPS15A, FUOM, MIR6767, RAE1, RN7SKP92, MIR193B, TAF4, COL6A3, SLC39A6, TEAD3, ARPIN, SLC61A1, AC079790.1, SNX15, CPLANE2, JPH1,
ZNF511-PRAP1, NR2C2, TMEM250, ENSG00000223804, AL139241.1, WNT5A-AS1, ELOVL5, IGF2BP3, ENSG00000278333, AC009656.1, RBM15, DPYSL3, PELI2, ENSG00000281548, SLC4A1AP, GATA2, TPBGL, RETSAT, KGD4, TUBB8, AIDA, DNAJA4, AC024651.2, ENSG00000264443, TRIP10
